Organism: Homo sapiens
Source: miEAA, NPInter mature

microRNAs (10):
hsa-miR-18b-5p hsa-miR-193b-3p hsa-miR-18a-3p hsa-miR-615-3p hsa-miR-92a-1-5p hsa-miR-31-5p hsa-miR-33a-3p hsa-miR-4735-5p hsa-miR-493-5p hsa-miR-6504-3p

microRNA set: MYO1D
